# GAS5-AS1

Organism: Homo sapiens
Source: miEAA, NPInter mature

microRNAs (30):
- hsa-miR-106a-3p
- hsa-miR-106b-3p
- hsa-miR-130a-3p
- hsa-miR-130b-3p
- hsa-miR-187-3p
- hsa-miR-19b-1-5p
- hsa-miR-20b-3p
- hsa-miR-301a-3p
- hsa-miR-301b-3p
- hsa-miR-302a-3p
- hsa-miR-302b-3p
- hsa-miR-302d-3p
- hsa-miR-302e
- hsa-miR-33a-3p
- hsa-miR-33b-3p
- hsa-miR-3666
- hsa-miR-372-3p
- hsa-miR-373-3p
- hsa-miR-384
- hsa-miR-4295
- hsa-miR-454-3p
- hsa-miR-519d-3p
- hsa-miR-520a-5p
- hsa-miR-520b-3p
- hsa-miR-520c-3p
- hsa-miR-520d-5p
- hsa-miR-520e-3p
- hsa-miR-526b-3p
- hsa-miR-590-3p
- hsa-miR-93-3p
